Organism: Rattus norvegicus
Source: PathWhiz, Enrichment Map gene sets
Note: members projected from human orthologs

Genes (4):
- Srm (spermidine synthase)
- Amd1 (adenosylmethionine decarboxylase 1)
- Mat2a (methionine adenosyltransferase 2A)
- Odc1 (ornithine decarboxylase 1)

Pathway: Spermidine and Spermine Biosynthesis
Identifier: PW000037
